Disease: Tangier disease
Species: Mus musculus
Database: Rat Genome Database disease ontology annotations
Description: A hypolipoproteinemia that is characterized by markedly reduced levels of plasma high density lipoproteins resulting in tissue accumulation of cholesterol esters and that has material basis in homozygous or compound heterozygous mutation in the ABCA1 gene on chromosome 9q31.
Identifier: DOID:1388
Synonyms: A-alphalipoprotein neuropathies; A-alphalipoprotein Neuropathy; Alpha High Density Lipoprotein Deficiency Disease; analphalipoproteinemia; Analphalipoproteinemias; Cholesterol Thesaurismoses
Parent terms: is a polyneuropathy; is a Hypoalphalipoproteinemias
Evidence codes: IAGP association of genotype and phenotype; IMP mutant phenotype; ISO sequence orthology

Genes annotated directly (1):
- Abca1 (ATP-binding cassette, sub-family A member 1): IAGP from MouseDO; IMP PMID:15841208; ISO from OMIM; 5 more
